# MAZ (MYC associated zinc finger protein)

Organism: Homo sapiens
Source: ChEA3 tissue library, lymphatic
Content: genes co-expressed with the factor in samples of this tissue

Co-expressed genes (300):
ENPP7P14 RP11-403F21.4 RPL29P23 LY6L TRBV27 NFATC3 SPINK7 ANTXRLP1 AC090958.5 GJB4 RP11-1221G12.2 PPP2R2D RHOXF1P1 MS4A15 AGAP13P TRAV8-3 OR3A3 SFTA3 CXorf49 CXorf49B RP11-645C24.4 LDC1P TRAV8-5 RP11-402P6.9 HCG9P5
ANTXRL NKX2-1 AC092573.2 AC131097.4 RP3-370M22.8 ACSM5P1 KLF17P2 ANKRD62P1 TG TRAJ54 RP11-1396O13.1 TRAJ53 BCORP1 CCL27 RP5-875O13.6 RP11-551L14.8 TRBV11-3 FAM25A OR10G2 RP11-248C1.3 HMGN2P28 TRDJ2 LGALS17A RP11-794P6.2 RP11-451G4.2
ENPP7P2 RNASE7 RP11-157F24.1 RP11-100G15.10 LAT TRBV11-1 MED28P7 PRSS3P3 ENPP7P7 OR7E106P RP11-15B24.3 IDSP1 NLRP3P1 OR5E1P RP11-141C7.5 OVOL1 KRTAP5-11 RP11-204M4.2 AC243587.1 HMGN2P5 OR10R3P RP11-466F5.6 MUC22 RP11-404O13.4 RP11-613H2.1
LIAT1 LRRC77P FAM238B OR10R2 FAM86FP RP11-294C11.3 LMO7DN RP11-508N22.9 RP11-119F19.4 PGAM2 OFD1P6Y CDX1 RP11-192I24.1 ADIPOQ RPL7P42 FAM86HP FAM25BP RP11-69A21.2 AC007228.8 LMO7 ANXA8L1 PRIM2 DEFA10P PAGE2B BMP8A
ZNF337 RP13-16H11.9 UBE2Q2P11 AL450992.6 ZNF512 CALML3 ANKFN1 IGHVII-44-2 RP6-24A23.6 TTC36 DEFT1P2 MCRIP2P1 FGF10 RP11-643G16.4 SSUH2 H1-12P C20orf204 CA3 RP11-274B21.12 ANOS2P CYP4F35P IRX1 MAPK15 CYP4F32P TRAJ42
RP11-392E22.9 RP11-402P6.13 VENTXP6 CTD-2104P17.1 AC007389.1 GKN3P PADI6 RP4-533D7.3 RIOX1 OR52V1P AC092835.2 STARD5 CCDC33 SPDYE18 RP11-346J10.2 FGF11 KIZ GPR61 SUZ12P1 ATP6AP1L OR1D3P CHFR PAX9 ECEL1P2 MYH7
TDH CPHL1P RPSAP41 BLID ZNF839 AC130709.1 RP11-885B4.2 WASHC2FP GREP1 KIF28P LCT CCDC179 ENPP7P3 CLCA4 NCBP2L CTC-344H19.6 AC006116.20 RP11-81A22.5 RP11-206L10.8 IGHV3-35 CFAP99 HMGB3P20 FAM238A RP5-1065J22.4 RP11-986G18.3
WEE2 IGLL1 TEX21P PTP4A1P6 XXBAC-B33L19.15 RP11-301M17.1 MIPEPP3 HAUS5 PGBD4P3 CDIPTOSP ADAM6 KCNE5 VIPR2 RP11-303G3.6 ERLEC1P1 ENPP7P1 TRIM26BP RP11-747H12.3 RP11-15H20.8 OR1R1 RP11-475I24.9 BRWD1P2 KRT13 PTH GLUD1P6
FIGNL2 OR2A4 MKRN3 TSGA10IP FUT4 ANKRD20A7P AP000304.12 TMEM265 CEP164P1 NEURL4 RP1-302G2.5 MLLT11 NUP210P3 AC093063.2 RP1-172N19.1 TRAJ18 AC090774.2 HLA-J RP11-815J4.6 SVIL2P NBPF5P CTB-161M19.2 RP13-726E6.2 DUXAP6 FADD
TUBA1B ZNF718 RP11-106M3.2 FAM236A STPG4 OR7E126P CHST4 RP11-100G15.12 AP002884.2 SPDYE15 SAPCD1 PRSS3 CTD-2313N18.7 RP1-274L7.4 RP3-465N24.5 RP11-73B2.6 CTD-2547E10.6 RP11-392E22.5 BMS1P2 RNASE11 PARP4P3 IQSEC3 RP11-89K11.1 GUSBP8 LY6D
RP11-502M1.1 THTPA ZNF550 DEFB109B TRPM5 RP11-123K3.4 AGAP7P C1QTNF3-AMACR ADPRHL1 ZNF154 FDPSP7 CHMP4A AC068279.3 DNAJB13 AC007365.4 ZFTA SLC71A3P FOXE1 CT62 CTC-281F24.5 ANKRD18A CCDC183 MYOM3 MRPS31P5 MRPS31P4
SPNS1 CROCCP2 AC003958.1 KRT41P ZNRF1 AC002519.6 RP11-128B16.5 CASP8AP2 ENPP7P4 PARGP1 WASHC2EP KRT128P SHQ1 HNRNPCP2 TRGV2 NCOR1P1 RP4-614O4.11 RP1-283E3.4 RP1-73A14.1 TMEM139 ATG101 HCG22 NBPF1 RP11-252A24.2 ZNF518A
